Organism: Caenorhabditis elegans
Source: WormEnrichr library GO Cellular Component AutoRIF
Set type: genes linked to the term through PubMed papers that mention both

Genes (25):
alp-1 atn-1 chk-1 chk-2 cki-1 deb-1 dim-1 frg-1 igdb-2 ina-1 kin-32 lim-8 lin-23 pat-4 pfn-3 pkn-1 scpl-1 skpt-1 tln-1 unc-40 unc-52 unc-6 unc-73 unc-97 zyx-1

Gene list: focal adhesion (GO:0005925)
